fabp2
Homo sapiens, Harmonizome dataset GeneRIF Biological Term Annotations

fatty acid binding protein 2, intestinal. The intracellular fatty acid-binding proteins (FABPs) belong to a multigene family with nearly twenty identified members. FABPs are divided into at least three distinct types, namely the hepatic-, intestinal- and cardiac-type. They form 14-15 kDa proteins and are thought to participate in the uptake, intracellular metabolism and/or transport of long-chain fatty acids. They may also be responsible in the modulation of cell growth and proliferation. Intestinal fatty acid-binding protein 2 gene contains four exons and is an abundant cytosolic protein in small intestine epithelial cells. This gene has a polymorphism at codon 54 that identified an alanine-encoding allele and a threonine-encoding allele. Thr-54 protein is associated with increased fat oxidation and insulin resistance. [provided by RefSeq, Jul 2008] (NCBI Entrez Gene Database, 2169)

Set type: biological term
Association: gene-biological term associations from literature-supported statements describing functions of genes
Measurement: association by literature curation

Genes (11):
FABP5 ALOX5AP PPARG IRAK1 RXRA APOL6 HNF1A POU2F1 ACSL1 INSR FABP2
